Organism: Rattus norvegicus
Source: Rat Genome Database disease ontology annotations
Evidence codes: ISO sequence orthology; ISS sequence or structural similarity

Genes annotated directly (2):
- Tf (transferrin): ISO from OMIM; ISO from CTD PMID:11110675; ISO from ClinVar PMID:11703331; 1 more
- Hamp (hepcidin antimicrobial peptide): treatment, ISO PMID:20956801

Disease: atransferrinemia
A metal metabolism disorder that is characterized by transferrin deficiency, microcytic anemia, and iron loading, and has material basis in autosomal recessive inheritance of homozygous or compound heterozygous mutation in the structural gene for transferrin (TF) on chromosome 3q22.
Identifier: DOID:0050649
Synonyms: Congenital Atransferrinemia; Familial hypotransferrinemia; TF-RELATED CONDITION
Parent terms: is a autosomal recessive disease; is a metal metabolism disorder
